Transcription factor: POU2AF1 (POU class 2 homeobox associating factor 1)
Species: Homo sapiens
Database: DoRothEA, low-confidence levels D and E
Confidence scale: A (highest, curated) to E (lowest, predicted from motifs or co-expression)

Confidence D, positive mode of regulation (5):
- ID2 (inhibitor of DNA binding 2)
- IGH (immunoglobulin heavy locus)
- SPIB (Spi-B transcription factor)
- TK1 (thymidine kinase 1)
- TNFRSF17 (TNF receptor superfamily member 17)
